# congenital nonspherocytic hemolytic anemia

Organism: Caenorhabditis elegans
Source: Alliance of Genome Resources disease annotations
Evidence codes: IEA electronic annotation

Any one of a group of congenital hemolytic anemias in which there is no abnormal hemoglobin or spherocytosis and in which there is a defect of glycolysis in the erythrocyte. Common causes include deficiencies in GLUCOSE-6-PHOSPHATE ISOMERASE; PYRUVATE KINASE; and GLUCOSE-6-PHOSPHATE DEHYDROGENASE.

Associated genes (6):
- F38B2.4 (Adenylate kinase isoenzyme 1): implicated via orthology, IEA based on AK1 (Hsa)
- gpi-1 (Glucose-6-phosphate isomerase): implicated via orthology, IEA based on GPI (Hsa), Gpi1 (Mmu)
- gspd-1 (Glucose-6-phosphate 1-dehydrogenase): implicated via orthology, IEA based on G6PD (Hsa), ZWF1 (Sce)
- hxk-2 (Phosphotransferase): implicated via orthology, IEA based on HK1 (Hsa)
- hxk-3 (Phosphotransferase): implicated via orthology, IEA based on HK1 (Hsa)
- pyk-1 (Pyruvate kinase): implicated via orthology, IEA based on PKLR (Hsa)

Further genes annotated to more specific terms (9):
elt-1 F25B5.3 gcs-1 glb-14 glb-34 gsr-1 gss-1 pyk-2 tpi-1

Identifier: DOID:2861
Synonyms: chronic nonspherocytic hemolytic anemia; CNSHA; congenital nonspherocytic hemolytic anaemia; hereditary nonspherocytic hemolytic anaemia; hereditary nonspherocytic hemolytic anemia; HNSHA
Parent terms: is a congenital hemolytic anemia
Child terms with annotated genes: triosephosphate isomerase deficiency (1); congenital nonspherocytic hemolytic anemia 1 (1); congenital nonspherocytic hemolytic anemia 3 (1); congenital nonspherocytic hemolytic anemia 4 (1); congenital nonspherocytic hemolytic anemia 5 (2); congenital nonspherocytic hemolytic anemia 8 (1); congenital nonspherocytic hemolytic anemia 9 (1); congenital nonspherocytic hemolytic anemia 10 (1); congenital nonspherocytic hemolytic anemia 2 (2); Heinz body anemia (3); congenital nonspherocytic hemolytic anemia 7 (1); congenital nonspherocytic hemolytic anemia 6 (1); favism (1)
